Organism: Homo sapiens
Source: Enrichr library Rummagene signatures
Set type: gene sets mined from supplementary tables of open-access papers
Resource: https://rummagene.com/

Labelled down (486):
A2M, ABCB1, ABLIM3, ACSL3, ACSL4, ACTA2, ACTC1, ACTG2, ADAM19, ADAM33, ADGRE2, ADGRE5, ADGRL4, AFF3, AHI1, AKR1C1, AKR1C2, AKR1C3, AKR1C4, AMIGO2, ANGPTL4, ANPEP, ANTXR2, APOE, APOL1,
APOL2, APOL3, APOL4, APOL6, APP, ARC, ARL4A, ARVCF, ATF3, ATOH8, ATOSA, ATP6AP2, AXIN2, B2M, BAMBI, BBC3, BCAR3, BCOR, BDKRB1, BEST1, BHLHE40, BIRC3, BMF, BMP4, BMPER,
BTG2, C4BPA, CARD14, CASP4, CASP5, CASP9, CAVIN2, CCDC24, CCDC3, CCDC80, CCDC85A, CCL5, CCN3, CCN5, CCNE1, CD55, CD63, CD83, CDKN1A, CDKN1C, CDKN2AIP, CEACAM1, CEACAM5, CEACAM6, CEACAM7,
CEMIP, CEP85L, CES1, CES1P1, CFD, CH25H, CHAC1, CHRDL2, CHRNA9, CHST13, CLDN1, CLIC1, CLIC3, CLIC4, CLIC6, CLU, CNN1, CNR1, COL12A1, COL14A1, COL3A1, COL4A3, CORO6, CPA4, CREB5,
CREBRF, CRISPLD2, CRYAB, CSRNP1, CTHRC1, CXCL1, CXCL16, CXCL2, CXCL3, CYLD, CYP24A1, DAPK2, DAPL1, DCLK1, DDB2, DDX60, DENND3, DEPTOR, DHRS7C, DHX58, DKK1, DLX3, DMBT1, DMD, DNAJB1,
DNAJB2, DNMT3A, DOK7, DSG2, DUSP2, DUSP5, DUSP6, DUSP8, EDN1, EDN2, EEF2KMT, EEPD1, EFNA1, EFR3A, EFR3B, EGR1, ELF3, ELL2, ELN, ENC1, ENO2, EREG, ETV4, ETV5, EVA1B,
F2R, F3, FAM110B, FAM163A, FAM86B1, FAM86B2, FDXR, FGF22, FGFBP1, FGFBP3, FGFR2, FLRT3, FOS, FOSB, FOSL1, FOXO1, FOXO6, FRMD6, FRY, FST, FZD1, FZD7, G0S2, GADD45A, GALNT2,
GALNT3, GAS2L3, GASK1B, GBP1, GBP2, GBP3, GBX2, GCNT1, GJB3, GNG2, GPAT3, GPAT4, GPER1, GPNMB, GPR3, GPRIN3, GRB7, GSDME, GSN, H1-2, H1-4, H2BC18, H2BC5, HDAC9, HERC3,
HES1, HHIP, HIVEP2, HMCN1, HMGA2, HPGD, HSPA1A, HSPA1B, HSPA2, IFI44, IFIH1, IFIT1, IFIT1B, IFIT2, IFIT3, IGFN1, IL11, IL1A, IL1RAP, IL27RA, IL33, IL36R, IL4R, IL7R, IRAK2,
IRF1, IRF2BPL, ISG15, ITGA2, ITGA5, ITPR2, ITPRIP, ITPRIPL2, JUNB, KBTBD11, KBTBD8, KCNH5, KCNJ6, KCNK2, KCNMB4, KCNQ1, KDM7A, KLF10, KLF5, KLRG2, KRT14, KRT15, KRT16, KRT19, KRT33A,
KRT81, KYNU, LAMB1, LANCL3, LAPTM4A, LARP1B, LCAT, LDB3, LGALS3, LGR5, LIMS2, LIPG, LMNTD2, LRP1, LRRC15, LRRC73, LRRK2, LSMEM1, LTBP2, LURAP1L, LYPD3, LYST, MAFB, MAFF, MALL,
MAOB, MAP2K4, MAPK8IP2, MBNL2, MDGA1, MEOX1, MFSD2A, MICAL2, MME, MMP24, MSLN, MSX1, MSX2, MTHFR, MYO16, MYO7A, NAV1, NCEH1, NECTIN1, NFE2, NFKB1, NFKB2, NFKBIA, NFKBIE, NGF,
NID2, NIPAL4, NKAIN2, NOCT, NOXA1, NPAS2, NPTX1, NR1D1, NR1D2, NR4A2, NR4A3, NRCAM, NRXN3, NT5E, NUAK2, NUP43, NUPR1, OAS1, OAS2, OASL, OGDHL, OPTN, OSBPL6, PARD6A, PDE1C,
PDGFB, PDZD2, PELI3, PER1, PER2, PFKFB2, PHACTR2, PHLDA1, PHLDA3, PIDD1, PIGZ, PKP1, PLA2G4C, PLAC9, PLCB4, PLEKHA4, PLEKHB1, PLK2, PLPPR3, POLR3G, PORCN, PPL, PPM1J, PPP2R2B, PRDM1,
PRKAA2, PRKAG2, PRKCA, PROB1, PRR36, PRRG1, PRRT2, PRSS16, PRSS23, PSG1, PSG3, PSG4, PSG6, PSG7, PSG8, PSG9, PSMB8, PSMB9, PTGER2, PTGES, PTGS1, PTGS2, PTH2R, PTHLH, PTPRB,
RAB30, RASD1, RASSF6, RBM20, RCAN2, RCN2, RDH10, REL, REPS2, RFLNB, RHPN1, RIGI, RIMS3, RNF125, ROGDI, RPGR, RPS27L, RUNDC3B, RUNX1, SCCPDH, SCG2, SCN1A, SCN4A, SDR16C5, SELPLG,
SEMA4B, SEMA6B, SEPTIN4, SETDB2, SFN, SH2B3, SH3TC2, SHC1, SHROOM3, SIGLEC1, SIGLEC24P, SIGLECL1, SLC16A6, SLC26A2, SLC2A12, SLC2A14, SLC2A3, SLC2A5, SLC35F3, SLC47A1, SLC47A2, SMOX, SOCS2, SOWAHC, SOX13,
SOX9, SPEG, SPOCD1, SPOCK1, SPRED1, SPRED2, SPRY2, SRPX, SSR4, ST3GAL4, STAMBPL1, STAT1, SV2B, SYTL5, TAP1, TBX2, TBX3, TCEA3, TEF, TEK, TENT5B, TFPI2, TGFB2, TGM1, TGM2,
THSD4, TLR6, TMEM17, TMEM217, TMEM217B, TMEM25, TMEM51, TMEM87B, TMTC1, TMTC2, TNF, TNFAIP2, TNFAIP3, TNFRSF12A, TNFSF10, TNFSF4, TNIK, TNNC1, TOGARAM2, TP53, TP53INP1, TRAF1, TRANK1, TSPAN33, UBASH3B,
UPK3B, VEGFC, WARS1, WFDC1, WNK4, XK, YPEL3, ZBTB10, ZFP36, ZMAT3, ZNF365

Gene list: PMC8406279-mbio.01816-21-sd002.xlsx-DataSetS2-Description These Data Correlate With Fig 8B C D And Fig 11 This Sheet Lists Genes Down- Or Upregulated At Least 2-Fold
Study: PMC8406279
